Set: striated muscle thin filament (GO:0005865)
Species: Danio rerio
Database: FishEnrichr library GO Cellular Component 2018
Set type: genes annotated to a Gene Ontology cellular component

Genes (28):
alpk3a hmcn2 igfn1 lmod1a lmod1b lmod2a lmod2b lmod3 mybpc1 mybpc2a mybpc2b mybpc3 mybpha mybphb mylka mylkb myom1a myom1b myom2a myom2b myom3 obsl1a obsl1b tmod1 tmod2
tmod4 tpm2 ttn.2
